Gene list: Pyruvic acid
Species: Homo sapiens
Database: Harmonizome dataset DrugBank Drug Targets
Description: A 2-oxo monocarboxylic acid that is the 2-keto derivative of propionic acid. It is a metabolite obtained during glycolysis. (Chemical Entities of Biological Interest Ontology, CHEBI_32816)
Link: http://www.drugbank.ca/drugs/DB00119
Set type: drug
Association: protein-drug associations by manual literature curation
Measurement: association by literature curation

Genes (16):
- PDHB (pyruvate dehydrogenase E1 subunit beta)
- AGXT2 (alanine--glyoxylate aminotransferase 2)
- SLC16A10 (solute carrier family 16 member 10)
- PKM (pyruvate kinase M1/2)
- SLC16A3 (solute carrier family 16 member 3)
- SLC16A8 (solute carrier family 16 member 8)
- PKLR (pyruvate kinase L/R)
- SLC16A2 (solute carrier family 16 member 2)
- SLC16A6 (solute carrier family 16 member 6)
- SLC16A4 (solute carrier family 16 member 4)
- SLC16A5 (solute carrier family 16 member 5)
- ABAT (4-aminobutyrate aminotransferase)
- SLC16A7 (solute carrier family 16 member 7)
- SLCO2A1 (solute carrier organic anion transporter family member 2A1)
- PC (pyruvate carboxylase)
- SLC16A1 (solute carrier family 16 member 1)
